PP2A-mediated dephosphorylation of key metabolic factors
Homo sapiens, miEAA, miRPathDB Reactome mature

microRNAs (2):
- hsa-miR-185-5p
- hsa-miR-3977
